Organism: Homo sapiens
Source: Harmonizome dataset DisGeNET Gene-Phenotype Associations
Set type: phenotype
Association: gene-phenotype associations curated from genetic association studies
Measurement: genetic association by data aggregation from genome-wide association and other genetic association studies

Genes (341):
ABCA1, ABCB11, ABCB4, ABCD3, ABCG5, ABCG8, ABL1, ADA, ADA2, ADAMTS3, AGA, AGPAT2, AHR, AKR1D1, AKT1, ALAS2, ALDOA, ALG1, ALMS1, ALPK1, ANK1, AP3B1, AP3D1, APC, APOA1,
APOC2, APOE, APP, ARSB, ARVCF, ASAH1, ATM, ATP6AP1, ATP6V1B2, ATP7B, ATP8B1, ATRX, ATXN2, B2M, BACH2, BCL2, BCL6, BCR, BDKRB1, BMP2, BPGM, BRAF, BSCL2, BTD, BTNL2,
C4A, CA2, CALR, CARD11, CASP10, CASP8, CASR, CAV1, CAVIN1, CC2D2A, CCBE1, CCND1, CCR1, CD19, CD27, CD28, CD40LG, CD81, CDAN1, CDIN1, CHD7, CLCN7, CLDN1, COG6, COG7,
COL2A1, COMT, COX4I2, CPOX, CR2, CTC1, CTLA4, CTNS, CTSK, CYBA, CYBB, CYBC1, CYP1A2, CYP7B1, DCDC2, DCLRE1C, DDRGK1, DGUOK, DHCR24, DKC1, DNASE1L3, DNASE2, DOLK, DPM1, DYNC2LI1,
EIF2AK1, EPB41, EPB42, ERAP1, ERBB3, ERCC6, ERCC8, F5, FAH, FAS, FASLG, FAT4, FERMT3, FGA, FLT3, FMO3, FOS, FOXP3, FUCA1, G6PC1, G6PC3, GAA, GALE, GATA1, GATA2,
GBA1, GFI1B, GLB1, GLRX5, GNE, GNPTAB, GNS, GP1BA, GP1BB, GPC1, GPC3, GPC4, GPI, GPIHBP1, GPR35, GUSB, GYPC, HAMP, HBA1, HBA2, HBB, HBG1, HBG2, HFE, HGSNAT,
HIRA, HJV, HK1, HLA-B, HLA-DQB1, HLA-DRB1, HPGD, HSD3B7, ICOS, IDS, IDUA, IFNGR1, IFT172, IGH, IL10, IL12A, IL1RN, IL23R, IL2RA, IL2RB, IL2RG, IL6, IL7R, INPP5E, INPPL1,
IRF8, ITCH, ITK, JAK2, JMJD1C, KCNH1, KCNN3, KCNN4, KLF1, KLRC4, KRAS, LACC1, LAT, LBR, LCAT, LIG4, LIPA, LMNA, LPIN2, LPL, LYST, LYZ, MAN2B1, MAPT, MCM4,
MECOM, MEFV, MIF, MKS1, MMUT, MPL, MS4A1, MST1, MVK, MYD88, NAGLU, NBEAL2, NCF1, NCF2, NCF4, NEK4, NEU1, NFE2L2, NFKB1, NFKB2, NGLY1, NHP2, NLRC4, NLRP1, NLRP3,
NOD2, NOP10, NOTCH1, NOTCH2, NPC2, NRAS, OCLN, OSTM1, OTC, PARN, PDGFRA, PEPD, PEX2, PEX7, PHKA2, PHKG2, PHYH, PIEZO1, PIGM, PIK3C2A, PIK3CA, PIK3CD, PIK3R1, PKHD1, PKLR,
PLEKHM1, PNP, PPARG, PRF1, PRKCD, PSAP, PSEN1, PSMB4, PSMB8, PSMB9, PTEN, PTPRC, RAB27A, RAG1, RAG2, RASGRP1, RHAG, RNASEH2A, RPGRIP1L, RREB1, RTEL1, RUNX1, SAMD9L, SBDS, SCARB2,
SCYL1, SEC23B, SEC24C, SF3B1, SGSH, SH2B3, SH2D1A, SKIC2, SKIC3, SLC17A5, SLC29A3, SLC2A1, SLC30A10, SLC39A4, SLC4A1, SLC7A7, SLCO2A1, SMPD1, SNX10, SOX10, SPTA1, SPTB, STAT4, STAT5B, STEAP3,
STX11, SUMF1, TALDO1, TBX1, TBXAS1, TCF4, TCIRG1, TERT, TET2, TGFB1, THPO, TINF2, TLR4, TMEM67, TNFRSF11A, TNFRSF13B, TNFRSF13C, TNFRSF1A, TNFRSF1B, TNFRSF4, TNFRSF8, TNFSF11, TNFSF12, TP53, TPI1,
TPP2, TYMS, UBAC2, UFD1, UMPS, UROS, USB1, VEGFA, VMA22, VPS13A, VPS33A, VPS45, WDR35, WRAP53, XIAP, ZAP70

Set: Splenomegaly
Abnormal increased size of the spleen. (Human Phenotype Ontology, HP_0001744)
Link: https://www.disgenet.org/browser/0/1/0/C0038002
